PMC8260230-elife-64819-supp4.xlsx-Early Late Vs Wymeersch 2019-DEGs Down In E8 5 NSB Guillot Mouse NMP Late
Homo sapiens, Enrichr library Rummagene signatures

Study: PMC8260230
Set type: gene sets mined from supplementary tables of open-access papers
Resource: https://rummagene.com/

Labelled down (53):
- UCHL1 (ubiquitin C-terminal hydrolase L1)
- FADS1 (fatty acid desaturase 1)
- HOXA5 (homeobox A5)
- IGF2 (insulin like growth factor 2)
- LIMCH1 (LIM and calponin homology domains 1)
- HOXD4 (homeobox D4)
- HOXD10 (homeobox D10)
- MLLT3 (MLLT3 super elongation complex subunit)
- DUSP6 (dual specificity phosphatase 6)
- PTK7 (protein tyrosine kinase 7 (inactive))
- IGF1R (insulin like growth factor 1 receptor)
- CYP51A1 (cytochrome P450 family 51 subfamily A member 1)
- CSRP2 (cysteine and glycine rich protein 2)
- FOXD1 (forkhead box D1)
- HOXD9 (homeobox D9)
- KIF26B (kinesin family member 26B)
- HOXC9 (homeobox C9)
- TUBA1A (tubulin alpha 1a)
- MAGED2 (MAGE family member D2)
- FGF17 (fibroblast growth factor 17)
- CD63 (CD63 molecule)
- SALL1 (spalt like transcription factor 1)
- NCAM1 (neural cell adhesion molecule 1)
- COL2A1 (collagen type II alpha 1 chain)
- IL17RD (interleukin 17 receptor D)
- MACROH2A1 (macroH2A.1 histone)
- SLC39A6 (solute carrier family 39 member 6)
- HOXC6 (homeobox C6)
- GPC3 (glypican 3)
- SERF1B (small EDRK-rich factor 1B)
- PTMS (parathymosin)
- TMEM132C (transmembrane protein 132C)
- CCNJL (cyclin J like)
- HOXC10 (homeobox C10)
- DPYSL2 (dihydropyrimidinase like 2)
- SERF1A (small EDRK-rich factor 1A)
- NRARP (NOTCH regulated ankyrin repeat protein)
- SULF2 (sulfatase 2)
- ETS2 (ETS proto-oncogene 2, transcription factor)
- DAZAP2 (DAZ associated protein 2)
- CHD3 (chromodomain helicase DNA binding protein 3)
- FN1 (fibronectin 1)
- CYP26A1 (cytochrome P450 family 26 subfamily A member 1)
- PALLD (palladin, cytoskeletal associated protein)
- FAT1 (FAT atypical cadherin 1)
- TCF4 (transcription factor 4)
- PDK1 (pyruvate dehydrogenase kinase 1)
- WNT5A (Wnt family member 5A)
- GREB1 (growth regulating estrogen receptor binding 1)
- CDKN1C (cyclin dependent kinase inhibitor 1C)
- RPRM (reprimo, TP53 dependent G2 arrest mediator homolog)
- SREBF2 (sterol regulatory element binding transcription factor 2)
- SOCS2 (suppressor of cytokine signaling 2)
